IKKbeta
Homo sapiens, KEA3, NetworKIN library

Content: substrates predicted by NetworKIN

Predicted substrates (116):
- TSC2 (TSC complex subunit 2)
- IRS2 (insulin receptor substrate 2)
- EIF2AK2 (eukaryotic translation initiation factor 2 alpha kinase 2)
- RELB (RELB proto-oncogene, NF-kB subunit)
- RIPK1 (receptor interacting serine/threonine kinase 1)
- RAB5B (RAB5B, member RAS oncogene family)
- CTNNAL1 (catenin alpha like 1)
- LTBR (lymphotoxin beta receptor)
- GLI2 (GLI family zinc finger 2)
- IRAK3 (interleukin 1 receptor associated kinase 3)
- NFKBIE (NFKB inhibitor epsilon)
- EP300 (EP300 lysine acetyltransferase)
- SQSTM1 (sequestosome 1)
- CTNNB1 (catenin beta 1)
- TNFRSF11A (TNF receptor superfamily member 11a)
- MAP3K7 (mitogen-activated protein kinase kinase kinase 7)
- CARD11 (caspase recruitment domain family member 11)
- STAT3 (signal transducer and activator of transcription 3)
- EXT1 (exostosin glycosyltransferase 1)
- MTDH (metadherin)
- MAVS (mitochondrial antiviral signaling protein)
- RELA (RELA proto-oncogene, NF-kB subunit)
- MAP3K11 (mitogen-activated protein kinase kinase kinase 11)
- FOS (Fos proto-oncogene, AP-1 transcription factor subunit)
- NFKBIB (NFKB inhibitor beta)
- FOXO3 (forkhead box O3)
- TSC1 (TSC complex subunit 1)
- IRAK1 (interleukin 1 receptor associated kinase 1)
- CARD9 (caspase recruitment domain family member 9)
- NCOR2 (nuclear receptor corepressor 2)
- TAB1 (TGF-beta activated kinase 1 (MAP3K7) binding protein 1)
- AKT1 (AKT serine/threonine kinase 1)
- TANK (TRAF family member associated NFKB activator)
- CCND1 (cyclin D1)
- ELP1 (elongator acetyltransferase complex subunit 1)
- CFLAR (CASP8 and FADD like apoptosis regulator)
- MAP3K1 (mitogen-activated protein kinase kinase kinase 1)
- AKT3 (AKT serine/threonine kinase 3)
- KEAP1 (kelch like ECH associated protein 1)
- NGFR (nerve growth factor receptor)
- PTGS2 (prostaglandin-endoperoxide synthase 2)
- RNF31 (ring finger protein 31)
- TAB3 (TGF-beta activated kinase 1 (MAP3K7) binding protein 3)
- XIAP (X-linked inhibitor of apoptosis)
- CARD14 (caspase recruitment domain family member 14)
- PRKCA (protein kinase C alpha)
- PRKCE (protein kinase C epsilon)
- NFKBIA (NFKB inhibitor alpha)
- TBK1 (TANK binding kinase 1)
- DOK1 (docking protein 1)
- PTPN1 (protein tyrosine phosphatase non-receptor type 1)
- CREBBP (CREB binding lysine acetyltransferase)
- KRR1 (KRR1 small subunit processome component)
- TLR4 (toll like receptor 4)
- TNFRSF10A (TNF receptor superfamily member 10a)
- REL (REL proto-oncogene, NF-kB subunit)
- PRKCI (protein kinase C iota)
- BIRC2 (baculoviral IAP repeat containing 2)
- PIK3CG (phosphatidylinositol-4,5-bisphosphate 3-kinase catalytic subunit gamma)
- BCL10 (BCL10 immune signaling adaptor)
- SART3 (spliceosome associated factor 3, U4/U6 recycling protein)
- HSPB1 (heat shock protein family B (small) member 1)
- RSRC2 (arginine and serine rich coiled-coil 2)
- PRKCZ (protein kinase C zeta)
- HDAC1 (histone deacetylase 1)
- NCOA3 (nuclear receptor coactivator 3)
- CYLD (CYLD lysine 63 deubiquitinase)
- BCL2 (BCL2 apoptosis regulator)
- PARP1 (poly(ADP-ribose) polymerase 1)
- FAF1 (Fas associated factor 1)
- IKBKB (inhibitor of nuclear factor kappa B kinase subunit beta)
- CASP8 (caspase 8)
- CDC37 (cell division cycle 37, HSP90 cochaperone)
- IRF3 (interferon regulatory factor 3)
- MAP3K8 (mitogen-activated protein kinase kinase kinase 8)
- CASP3 (caspase 3)
- SRC (SRC proto-oncogene, non-receptor tyrosine kinase)
- TPX2 (TPX2 microtubule nucleation factor)
- TRAF1 (TNF receptor associated factor 1)
- NFKB2 (nuclear factor kappa B subunit 2)
- MALT1 (MALT1 paracaspase)
- FANCA (FA complementation group A)
- AURKA (aurora kinase A)
- AKT2 (AKT serine/threonine kinase 2)
- TRAF2 (TNF receptor associated factor 2)
- TAB2 (TGF-beta activated kinase 1 (MAP3K7) binding protein 2)
- PEBP1 (phosphatidylethanolamine binding protein 1)
- PDLIM7 (PDZ and LIM domain 7)
- TNFRSF1A (TNF receptor superfamily member 1A)
- PRKCQ (protein kinase C theta)
- EDAR (ectodysplasin A receptor)
- TICAM2 (TIR domain containing adaptor molecule 2)
- YWHAB (tyrosine 3-monooxygenase/tryptophan 5-monooxygenase activation protein beta)
- BCL2L1 (BCL2 like 1)
- IKBKG (inhibitor of nuclear factor kappa B kinase regulatory subunit gamma)
- IL1A (interleukin 1 alpha)
- IL1R1 (interleukin 1 receptor type 1)
- FLNA (filamin A)
- IRS1 (insulin receptor substrate 1)
- CHUK (component of inhibitor of nuclear factor kappa B kinase complex)
- ADAM9 (ADAM metallopeptidase domain 9)
- PRKDC (protein kinase, DNA-activated, catalytic subunit)
- STAT1 (signal transducer and activator of transcription 1)
- TNFAIP3 (TNF alpha induced protein 3)
- TP53 (tumor protein p53)
- BCL3 (BCL3 transcription coactivator)
- HSP90AA1 (heat shock protein 90 alpha family class A member 1)
- FADD (Fas associated via death domain)
- EMSY (EMSY transcriptional repressor, BRCA2 interacting)
- JUN (Jun proto-oncogene, AP-1 transcription factor subunit)
- SNAP23 (synaptosome associated protein 23)
- ERC1 (ELKS/RAB6-interacting/CAST family member 1)
- RIPK2 (receptor interacting serine/threonine kinase 2)
- FOXO1 (forkhead box O1)
- TICAM1 (TIR domain containing adaptor molecule 1)
- MLST8 (MTOR associated protein MLST8)
